TIGD6 (Homo sapiens): relations recorded in MSigDB transcription factor motif sets

TIGD6 has its expression controlled by ELK1; ETS1; GABPB1; NRF1; PAX4; SP1; TFAP2A; TFAP2C.